# Antidepressive Agents

Organism: Homo sapiens
Source: Harmonizome dataset dbGAP Gene-Trait Associations
Set type: trait
Association: gene-trait associations curated from genetic association studies
Measurement: genetic association by data aggregation from genome-wide association and other genetic association studies

disease cluster belonging to disease group pharmacogenomic (Genetic Association Database)

Genes (10):
UST WDFY4 AGBL1 SACM1L DMD IL11 ZDHHC14 RGL1 SLC27A1 MAGI2
